retinitis pigmentosa 14
Rattus norvegicus, Alliance of Genome Resources disease annotations

A retinitis pigmentosa that has material basis in mutation in the TULP1 gene on chromosome 6p21.

Identifier: DOID:0110381
Synonyms: retinitis pigmentosa, juvenile, TULP1-related; RP14
Parent terms: is a autosomal recessive disease; is a retinitis pigmentosa
Evidence codes: IEA electronic annotation

Associated genes (1):
- Tulp1 (TUB like protein 1): implicated via orthology, IEA based on TULP1 (Hsa), Tulp1 (Mmu)
